Compound: Calcimycin
Species: Homo sapiens
Database: DSigDB
Evidence: PubChem bioassay activity

Targets (52):
- APLNR (apelin receptor)
- ATAD5 (ATPase family AAA domain containing 5): Potency 5.8024 uM; Potency 12.99 uM
- ATXN2 (ataxin 2): Potency 3.1623 uM; Potency 3.5481 uM; Potency 7.0795 uM
- AVPR1A (arginine vasopressin receptor 1A)
- CACNA1H (calcium voltage-gated channel subunit alpha1 H)
- CBX1 (chromobox 1): Potency 0.006 uM
- CCR6 (C-C motif chemokine receptor 6)
- CHRM1 (cholinergic receptor muscarinic 1)
- CRHBP (corticotropin releasing hormone binding protein)
- CRHR2 (corticotropin releasing hormone receptor 2)
- CXCR6 (C-X-C motif chemokine receptor 6)
- DRD1 (dopamine receptor D1): Potency 0.3981 uM
- DRD2 (dopamine receptor D2)
- EHMT2 (euchromatic histone lysine methyltransferase 2): Potency 17.7828 uM
- EPAS1 (endothelial PAS domain protein 1)
- GLS (glutaminase): Potency 3.5481 uM
- GMNN (geminin DNA replication inhibitor): Potency 1.5849 uM; Potency 4.6109 uM
- GNA15 (G protein subunit alpha 15)
- GSTO1 (glutathione S-transferase omega 1)
- HCRTR1 (hypocretin receptor 1)
- HSP90AA1 (heat shock protein 90 alpha family class A member 1): AC50_uM 1.074 uM
- IDH1 (isocitrate dehydrogenase (NADP(+)) 1): Potency 1.4581 uM
- KCNH2 (potassium voltage-gated channel subfamily H member 2): Potency 3.1623 uM
- KCNQ1 (potassium voltage-gated channel subfamily Q member 1)
- MAPK1 (mitogen-activated protein kinase 1): Potency 14.1254 uM
- MDM2 (MDM2 proto-oncogene)
- MDM4 (MDM4 regulator of p53)
- MITF (melanocyte inducing transcription factor)
- MRGPRX1 (MAS related GPR family member X1)
- MTOR (mechanistic target of rapamycin kinase): Potency 2.6122 uM; Potency 14.6892 uM
- NFE2L2 (NFE2 like bZIP transcription factor 2): Potency 1.1582 uM
- NOD1 (nucleotide binding oligomerization domain containing 1)
- NPSR1 (neuropeptide S receptor 1): Potency 0.0158 uM; Potency 1.2589 uM; Potency 7.9433 uM
- OXTR (oxytocin receptor)
- PADI4 (peptidyl arginine deiminase 4)
- PAX8 (paired box 8)
- PLA2G7 (phospholipase A2 group VII)
- PPP1CA (protein phosphatase 1 catalytic subunit alpha)
- PRMT1 (protein arginine methyltransferase 1)
- PTGER2 (prostaglandin E receptor 2)
- RGS4 (regulator of G protein signaling 4): Potency 26.6795 uM
- SLC12A5 (solute carrier family 12 member 5)
- SMAD3 (SMAD family member 3): Potency 1.0323 uM; Potency 2.0596 uM; Potency 5.0119 uM; Potency 6.5131 uM
- STK33 (serine/threonine kinase 33)
- TAAR1 (trace amine associated receptor 1)
- TDP1 (tyrosyl-DNA phosphodiesterase 1): Potency 0.0259 uM; Potency 0.1836 uM
- TDP2 (tyrosyl-DNA phosphodiesterase 2)
- TNFRSF10B (TNF receptor superfamily member 10b)
- TRHR (thyrotropin releasing hormone receptor)
- TSHR (thyroid stimulating hormone receptor)
- VDR (vitamin D receptor): Potency 44.6684 uM
- XBP1 (X-box binding protein 1): Absolute IC50 (XBP1) 1.41 uM
